Organism: Homo sapiens
Source: Harmonizome dataset PFOCR Pathway Figure Associations 2024
Set type: pathway
Association: protein-pathway associations extracted from figures in published literature
Measurement: association by literature curation

Genes (31):
AIM2, CASP4, CCKAR, CCL2, CCL20, CCL22, CCRL2, CORT, CXCL10, CXCL9, DBP, FGF9, GAS2, IFNA1, IRF7, LGALS9, MNDA, NCR3, NMI, OAS1, OAS2, PLSCR1, RORA, RSAD2, SNAP23,
SOCS2, SP100, SP110, STAT1, UBD, XCL1

Gene list: PMC1964512__F3
Type I IFN innate immune response to adenovirus-mediated IFNG gene transfer contributes to the regression of cutaneous lymphomas (Pathway Figure Optical Character Recognition, )
Study: PMC1964512
Link: https://pfocr.wikipathways.org/figures/PMC1964512__F3.html
